Organism: Homo sapiens
Source: miEAA, miRBase Pubmed precursor

microRNAs (6):
hsa-mir-6852, hsa-mir-7702, hsa-mir-7703, hsa-mir-7704, hsa-mir-7705, hsa-mir-7706

microRNA set: 23535375
